GO term: nitrogen utilization
Species: Canis lupus familiaris
Database: Gene Ontology annotations
Description: A series of processes that forms an integrated mechanism by which a cell or an organism detects the depletion of primary nitrogen source, usually ammonia, and then activates genes to scavenge the last traces of the primary nitrogen source and to transport and metabolize alternative nitrogen sources. The utilization process begins when the cell or organism detects nitrogen levels, includes the activation of genes whose products detect, transport or metabolize nitrogen-containing substances, and ends when nitrogen is incorporated into the cell or organism's metabolism.
Identifier: GO:0019740
Parent terms: is a response to nutrient levels; is a intracellular nitrogen homeostasis
Aspect: biological process
Evidence codes: IBA biological aspect of ancestor

Shown not to apply (1):
- LGSN (lengsin, lens protein with glutamine synthetase domain): involved in, IBA
